Organism: Homo sapiens
Source: miEAA, miRTarBase mature

microRNAs (1):
- hsa-let-7b-5p

microRNA set: NSMCE4A
